# LINC02763

Organism: Homo sapiens
Source: Enrichr library lncHUB lncRNA Co-Expression
Set type: genes whose expression correlates most with the named gene across public RNA-seq samples
Resource: https://amp.pharm.mssm.edu/lnchub/

Genes (100):
FOLR1, MRPL3, BLACAT1, IRF2BPL, RPS27A, MIX23, RHEB, LEMD1, TRIM17, H2AX, C20orf204, DAPL1, LYPD6B, WNT10A, ZNF414, UCP2, FAM181A, TRIR, BBLN, PDCL2, NUPR2, DOK5, RPP38, COX5B, HIGD2A,
HIKESHI, DPY30, NDUFS8, TMEM179B, STON2, M1AP, CCDC73, MUC16, NUAK2, PRICKLE3, KLHL14, VDAC2, OR6V1, GPR39, WT1, MEIS1, PARS2, KLK7, ZNF467, SOX12, KCTD1, TIMMDC1, OST4, CDKN2A, FGF18,
ATP6V1B1, KCNK15, LHX1, SPON1, LYPD1, FBXO21, CMTM7, HOXD1, PRKCI, AGBL5, LPAR3, RBM38, PTS, TMEM69, ZFPL1, COX8C, STMP1, DNAJB13, HOXD3, CHRAC1, ERI3, LRRTM1, FAM90A1, CTXN1, LIPT2,
DOK7, ZFP92, TATDN1, TMEM223, OTUB1, BANF1, PTGS1, BTG3, TIMM8B, EMX2, ZNF503, RCN2, SAMD1, NXNL2, NR2F6, SAMD10, SOX17, FIBP, CCNA1, CATSPERH, RPS10, KLK8, IER5L, HOXD4, IL4I1
